# Angiomatous lymphoid hamartoma

Organism: Homo sapiens
Source: Enrichr library Rare Diseases AutoRIF ARCHS4 Predictions
Set type: genes associated with a disease
Resource: https://amp.pharm.mssm.edu/geneshot/

Genes (200):
ACSL1, ADAM8, ADAR, ADCY7, ADGRE5, AKNA, AMPD3, ANAPC2, ANXA11, AP5B1, APOBR, ARAP1, ARHGAP27, ARHGAP30, ARHGAP4, ARHGAP45, ARHGEF1, ARHGEF18, ARHGEF2, ARRB2, BCL3, CCR5, CD4, CEBPB, CHMP4B,
CHST15, CMTR1, CORO1A, CRTC2, CSF2RB, CSK, CTDSP1, CTSS, CTSZ, CYBA, CYTH1, CYTH4, DENND4B, DHX58, DNM2, DOCK2, EFHD2, EHBP1L1, EHD1, ELF4, ELL, EML3, FBRS, FGR, FMNL1,
FURIN, GAK, GBP2, GMIP, GNAI2, GPSM3, GRAMD1A, GRK2, GRK6, GRN, HCK, HCLS1, HELZ2, HLA-A, HLA-B, HLA-E, IFNGR2, IGF2R, IL10RA, IL17RA, IL4R, IRF5, IRF9, ISY1-RAB43, ITGAX,
KDM2A, KHNYN, KIAA0040, KLF13, LAMP1, LAPTM5, LCP1, LGALS9, LILRB1, LILRB2, LILRB3, LITAF, LRP10, LSP1, LYN, MAN2B1, MAPKAPK2, MBD2, MCL1, MGAT1, MOGS, MVP, MX2, MYO1G, MYO9B,
N4BP1, NADK, NBEAL2, NCF1, NCF1B, NCF1C, NCF2, NCKAP1L, NFKB1, NFKB2, NFKBIE, NINJ1, NLRC5, NOD2, NUCB1, OAS2, OGFR, OSCAR, PARP10, PARP12, PARP14, PFKFB3, PIK3AP1, PIK3CD, PIK3R5,
PILRA, PIM3, PLCB2, PLEKHM2, PLEKHO2, PNPLA6, PPM1M, PPP1R18, PPP6R1, PRKCD, PTK2B, PTPN1, PTPN6, RAB35, RAPGEF1, RASSF5, RELB, RHOG, RIN3, RIPK1, RNF19B, RPS6KA1, RXRA, SBNO2, SECTM1,
SEPTIN9, SH3BP1, SIGLEC9, SIPA1, SIRPA, SLC15A3, SMAP2, SPI1, SQOR, STAT6, STK40, STX11, STXBP2, SUN2, TAP1, TBC1D2B, TCIRG1, TEP1, TFEB, TGFB1, TGOLN2, THEMIS2, TICAM1, TLN1, TLR2,
TLR8, TMBIM1, TMEM127, TNFAIP2, TNFRSF14, TNFRSF1B, TNIP1, TOM1, TRAF1, TRAPPC10, TRAPPC14, TRIM25, TYK2, TYMP, UNC93B1, UPF1, USF2, VASP, WAS, WDR81, WIPF1, ZC3H12A, ZDHHC5, ZNF710, ZNFX1
